positive regulation of cardiac muscle cell differentiation
Rattus norvegicus, Gene Ontology annotations

Any process that activates or increases the frequency, rate or extent of cardiac muscle cell differentiation.

Identifier: GO:2000727
Synonyms: positive regulation of cardiomyocyte differentiation
Parent terms: is a positive regulation of striated muscle cell differentiation; is a positive regulation of cardiocyte differentiation; is a regulation of cardiac muscle cell differentiation
Regulates: positively regulates cardiac muscle cell differentiation
Child terms with annotated genes: positive regulation of cardiac muscle fiber development (1)
Aspect: biological process
Evidence codes: IDA direct assay; IEA electronic annotation; IMP mutant phenotype; ISO sequence orthology; ISS sequence or structural similarity

Genes annotated directly (6):
- Mef2c (myocyte enhancer factor 2C): involved in, ISS; ISO
- Mir1 (microRNA 1): involved in, IDA (results in acquisition of features of fetal cardiomyocyte) PMID:28260051; ISO
- Wnt3a (Wnt family member 3A): acts upstream of, ISO
- Kat2a (lysine acetyltransferase 2A): involved in, IMP PMID:20835911
- Trpv1 (transient receptor potential cation channel, subfamily V, member 1): involved in, IMP PMID:27662603
- Tgfb1 (transforming growth factor, beta 1): involved in, IEA; ISO

Genes annotated directly: involved in, ISO (7):
Myocd, Mir204, Gsk3b, Mir499a, Mir1a-1, Arrb2, Efnb2

Further genes annotated to more specific terms (1):
Bmp4
